# Ganglioside GT1c (d18:0/22:0)

Organism: Homo sapiens
Source: Harmonizome dataset HMDB Metabolites of Enzymes
Set type: metabolite
Association: protein-metabolite associations by manual literature curation
Measurement: association by literature curation

Genes (39):
GBA2, LBP, PIGU, PIGC, PIGV, PIGH, CD1B, PIGP, PIGK, NPC2, GPAA1, CD1C, CD1D, PLEKHA8, PIGY, B3GNT5, PIGZ, PIGN, PIGX, CD1A, CD1E, GM2A, PIGB, PIGL, PLEKHA8P1,
CPTP, PIGO, B3GALT5, GBGT1, PIGS, GLTPD2, PIGG, PIGT, PIGF, PIGA, PIGM, PIGQ, PIGW, GLTP

Link: http://www.hmdb.ca/metabolites/HMDB11999
